phosphatidylinositol-3,4-bisphosphate 4-phosphatase activity
Sus scrofa, Gene Ontology annotations

Catalysis of the reaction: 1-phosphatidyl-1D-myo-inositol 3,4-bisphosphate + H2O = 1-phosphatidyl-1D-myo-inositol 3-phosphate + phosphate.

Identifier: GO:0016316
Parent terms: is a phosphatidylinositol phosphate 4-phosphatase activity; is a phosphatidylinositol-3,4-bisphosphate phosphatase activity
Aspect: molecular function
Evidence codes: IBA biological aspect of ancestor; IEA electronic annotation

Genes annotated directly (2):
- INPP4A (inositol polyphosphate-4-phosphatase type I A): enables, IEA; IBA
- INPP4B (inositol polyphosphate-4-phosphatase type II B): enables, IEA; IBA
